# FMN reductase [NAD(P)H] activity

Organism: Dictyostelium discoideum
Source: Gene Ontology annotations
Aspect: molecular function
Evidence codes: IEA electronic annotation

Catalysis of the reaction: FMNH2 + NAD(P)+ = FMN + NAD(P)H + H+. This reaction can utilize NADH and NADPH with similar reaction rates.

Genes annotated directly (1):
- DDB_G0283649 (NADPH-dependent FMN reductase family protein): enables, IEA

Identifier: GO:0008752
Synonyms: NAD(P)H dehydrogenase (FMN) activity
Parent terms: is a oxidoreductase activity, acting on the CH-NH group of donors, NAD or NADP as acceptor
